# PMC10238271-41388 2023 2678 MOESM8 ESM.pdf-5-ZNF311 ZNF311

Organism: Homo sapiens
Source: Enrichr library Rummagene transcription factors
Set type: gene sets mined from supplementary tables of open-access papers
Resource: https://rummagene.com/

Genes (28):
CLDN10, PDGFRA, DDR2, ANO4, JAKMIP3, POSTN, ABCA13, TTC9B, TMEM86A, CFHR1, SLC39A5, TBX5, SRPK3, CLDN11, PREX1, SGIP1, IL13RA2, CELF6, CHRM2, C2, CLDND2, RIPOR3, OGDHL, DUSP2, SLFNL1,
FAM78B, CFHR2, SERPINB2

Study: PMC10238271
